Organism: Gallus gallus
Source: miEAA, miRBase Seed family mature

microRNAs (1):
gga-miR-6702-5p

microRNA set: ACCAGGG
